Organism: Homo sapiens
Source: ChEA3 tissue library, circulatory
Content: genes co-expressed with the factor in samples of this tissue

Co-expressed genes (300):
MATN1, DIS3L2, TRMT44, AMBRA1, DNAH1, DDX31, ZNF746, SLC12A7, NRF1, RCL1, ZZEF1, ZFYVE26, RNF213, ZNF778, EPHA2, RP11-55J15.2, NEURL3, ZXDC, RP11-331F4.4, TOP3A, L3MBTL2, AMIGO3, INO80, PPAN-P2RY11, CACTIN,
DHX37, DPH7, DHX30, WDR33, AOC2, UNC5CL, PRMT7, MTOR, MX2, DIDO1, CAPN15, CTRB1, BCAN, HGFAC, RP11-476C8.2, BRPF1, CTRB2, HELZ2, EHMT1, RNF114, ZBTB40, CFAP144P1, ZNF544, AMH, ZNF335,
COA7, TSSK5P, NLGN3, GDF15, NFRKB, ATXN1L, USP36, ACP4, SENP3-EIF4A1, RNF133, FBXL14, CAMSAP1, HERC5, ZNF316, PLCH2, OGFR, USP18, ZNF697, CSRNP1, TOGARAM1, COG2, IRF7, ANKMY1, FAM186B, TSNARE1,
RBM15, ZNF696, ANKLE2, ENDOU, GOLGA8H, CHRFAM7A, JRK, GAK, UBR4, NLRP9, DHX35, FBXO39, RP11-250H24.2, DRC3, ABCB11, ATP6V1G2-DDX39B, ACR, IRF5, PISD, SRMS, FBXO6, TNFRSF10A, SMTNL1, RPUSD2, PRSS51,
ISG15, PHF8, SLC25A19, MC5R, IGFALS, HSD3B2, RSAD2, MRPS30, CMPK2, ARHGAP39, ZNF296, NDUFA9, TFEB, RIGI, GUSBP1, MX1, ANKS3, OASL, CTC-487M23.8, TRIM14, TRIM35, RBM14-RBM4, POLR1B, XPO5, IL4I1,
NPBWR1, GNG3, ZNF16, CD274, PTPRVP, RBM19, SLC8A2, PARP12, MYO19, TSSC4, NOTCH1, PNPT1, IFIH1, CYP1A1, MAU2, ANO7L1, QRICH2, SMCR8, HERC6, ZFP92, CARD10, CLDN6, PARP10, AXIN1, UNC93B1,
BRAP, FUT7, OR7E115P, UQCC1, GPATCH1, ZNF438, RP11-349G13.1, LRSAM1, AIMP2, AVPR2, URB2, SLC5A11, RP4-641G12.3, PRDM10, RPTOR, ZNF407, GET4, HOXB9, DDX60L, IFIT1, RP11-411B10.4, FSD1, SNAPC1, ERN1, ZNF205,
HSD17B3, FAM193A, FLAD1, TEKT1, PDCD2L, EGFL7, PLSCR1, CHKB-CPT1B, ZBED4, IQCF1, ZCCHC2, OAS3, PRDM11, DNAJA3, PABPC1P11, ZNF324, NHLH1, SART3, AFF3, DRC5, MIA-RAB4B, GJB4, SAMHD1, EPHA8, ZNFX1,
SH2D4B, FAM86B1, CACNA2D4, OAS1, FRMD8, PRR4, SMIM23, PHC2, SQSTM1, ZNF461, ZKSCAN5, OR7E26P, IFI6, IFIT3, ZNF425, GRIK4, TRIO, SLC22A25, DDN, XRCC3, ARTN, POLR3E, AEN, PYY2, PLSCR2,
NUP98, ATP2B3, LMTK1, ETV7, TP53TG5, RTEL1-TNFRSF6B, THEMIS2, CMTR1, APBA3, EPSTI1, DGCR8, TRPM1, NR3C2, DCLRE1CP1, OAS2, PKD1P6, FAM86B2, ZC3H3, TRUB2, TMIE, UVRAG, STX1A, ARFGEF2, SMG5, SNAPC4,
DEPDC5, KIFC3, RP11-564D11.3, CRACR2A, CEACAM20, KCNG3, PANK4, FCSK, KCNV2, PTPN7, ANAPC7, DAMA-236L13.20, ZNF620, CLUH, PKN1, ZNF385A, PPP1R13B, SURF6, SERPINF2, CCDC17, GNAT1, CEP104, DASS-161H22.6, N4BP1, RRH,
FAM194C, RNF32, CDC42EP1, POLR3C, TADA1, ELL, RP11-2C24.5, DHX58, ZDHHC11, AP5B1, SHFL, SFMBT1, CLASRP, ANAPC5, VWA3A, RRP12, GMEB2, SP110, TLK2, CXorf38, DHX8, INSL6, TSPO2, IFIT5, GABRR2

Transcription factor: ZSCAN25 (zinc finger and SCAN domain containing 25)
